# nephronophthisis 7

Organism: Homo sapiens
Source: Rat Genome Database disease ontology annotations
Evidence codes: EXP inferred from experiment; IAGP association of genotype and phenotype; ISS sequence or structural similarity

A nephronophthisis that has material basis in homozygous mutation in the GLIS2 gene on chromosome 16p13.

Genes annotated directly (1):
- GLIS2 (GLIS family zinc finger 2): EXP from CTD; IAGP from ClinVar; IAGP from OMIM; 3 more

Identifier: DOID:0111116
Synonyms: NPHP7
Parent terms: is a nephronophthisis
